# protein folding chaperone complex (GO:0101031)

Organism: Homo sapiens
Source: miEAA, GO Annotations indirect mature

microRNAs (371):
hsa-miR-6883-3p, hsa-miR-27b-3p, hsa-miR-133a-3p, hsa-miR-587, hsa-miR-646, hsa-miR-5191, hsa-miR-196a-5p, hsa-miR-4524b-5p, hsa-miR-32-5p, hsa-miR-6509-5p, hsa-miR-4645-5p, hsa-miR-4753-5p, hsa-miR-5006-3p, hsa-miR-21-5p, hsa-miR-128-3p, hsa-miR-6826-3p, hsa-miR-1321, hsa-miR-4763-3p, hsa-miR-130a-3p, hsa-miR-25-3p, hsa-miR-6851-5p, hsa-miR-4789-5p, hsa-miR-20b-5p, hsa-miR-4524a-3p, hsa-miR-193b-5p,
hsa-miR-615-3p, hsa-miR-142-5p, hsa-miR-4657, hsa-miR-1229-3p, hsa-miR-20a-5p, hsa-miR-222-3p, hsa-miR-4311, hsa-miR-376a-5p, hsa-miR-194-3p, hsa-miR-1178-3p, hsa-miR-3667-3p, hsa-miR-616-5p, hsa-miR-218-5p, hsa-miR-1229-5p, hsa-miR-34a-5p, hsa-miR-6838-5p, hsa-miR-421, hsa-miR-6507-3p, hsa-miR-548ai, hsa-miR-6783-5p, hsa-miR-6810-3p, hsa-miR-23a-3p, hsa-miR-6887-3p, hsa-miR-181b-5p, hsa-miR-6789-5p,
hsa-miR-4446-3p, hsa-miR-4709-5p, hsa-miR-3135b, hsa-miR-93-5p, hsa-miR-3919, hsa-miR-1909-3p, hsa-miR-15a-5p, hsa-miR-762, hsa-miR-4286, hsa-miR-195-5p, hsa-miR-4755-3p, hsa-miR-503-5p, hsa-miR-545-5p, hsa-miR-5002-5p, hsa-miR-6868-3p, hsa-miR-106b-5p, hsa-miR-548az-5p, hsa-miR-502-5p, hsa-miR-6855-5p, hsa-miR-3170, hsa-miR-223-3p, hsa-miR-486-5p, hsa-miR-4756-5p, hsa-miR-548x-5p, hsa-miR-2278,
hsa-miR-510-3p, hsa-miR-4643, hsa-miR-144-3p, hsa-miR-744-5p, hsa-miR-4436b-5p, hsa-miR-940, hsa-miR-6509-3p, hsa-miR-365b-3p, hsa-miR-1228-5p, hsa-miR-33a-5p, hsa-miR-4693-3p, hsa-miR-210-5p, hsa-miR-6715a-3p, hsa-let-7c-5p, hsa-miR-2117, hsa-miR-6728-3p, hsa-miR-4505, hsa-miR-216a-3p, hsa-miR-139-3p, hsa-miR-495-3p, hsa-miR-331-3p, hsa-miR-6514-3p, hsa-miR-1180-3p, hsa-miR-3064-3p, hsa-miR-7-2-3p,
hsa-miR-548f-5p, hsa-miR-802, hsa-miR-185-5p, hsa-miR-6742-5p, hsa-miR-4660, hsa-miR-519b-3p, hsa-miR-371b-5p, hsa-miR-149-5p, hsa-miR-6807-5p, hsa-miR-3190-3p, hsa-miR-610, hsa-miR-497-5p, hsa-miR-7853-5p, hsa-miR-6883-5p, hsa-miR-595, hsa-miR-6874-5p, hsa-miR-4465, hsa-miR-519a-3p, hsa-miR-3178, hsa-miR-5690, hsa-miR-1225-5p, hsa-let-7f-2-3p, hsa-miR-548g-5p, hsa-miR-3944-5p, hsa-miR-340-5p,
hsa-miR-4796-3p, hsa-let-7f-1-3p, hsa-miR-143-3p, hsa-miR-4281, hsa-miR-7113-5p, hsa-miR-483-3p, hsa-miR-4524b-3p, hsa-miR-130b-5p, hsa-let-7b-3p, hsa-miR-625-5p, hsa-miR-4707-5p, hsa-miR-1470, hsa-miR-3666, hsa-miR-5692a, hsa-miR-4273, hsa-miR-6857-3p, hsa-miR-7-1-3p, hsa-miR-6085, hsa-miR-15b-5p, hsa-miR-4446-5p, hsa-miR-6721-5p, hsa-miR-3668, hsa-miR-4739, hsa-miR-4790-3p, hsa-miR-454-3p,
hsa-miR-186-5p, hsa-miR-619-3p, hsa-miR-4667-3p, hsa-miR-4306, hsa-miR-4740-5p, hsa-miR-216b-5p, hsa-miR-30a-5p, hsa-miR-6750-3p, hsa-miR-5004-3p, hsa-miR-197-3p, hsa-miR-6817-3p, hsa-miR-548aj-5p, hsa-miR-424-5p, hsa-miR-4295, hsa-miR-203a-3p, hsa-miR-19b-1-5p, hsa-miR-4688, hsa-miR-32-3p, hsa-miR-6873-3p, hsa-miR-660-5p, hsa-miR-7-5p, hsa-miR-181a-5p, hsa-miR-6867-5p, hsa-miR-503-3p, hsa-miR-877-5p,
hsa-miR-3609, hsa-miR-4662a-3p, hsa-miR-92b-3p, hsa-miR-1296-3p, hsa-miR-4272, hsa-miR-1298-5p, hsa-miR-6074, hsa-miR-3153, hsa-miR-376b-5p, hsa-miR-4633-3p, hsa-miR-26b-5p, hsa-miR-6504-3p, hsa-miR-451a, hsa-miR-890, hsa-miR-3689d, hsa-miR-6849-5p, hsa-miR-582-5p, hsa-miR-1297, hsa-miR-3169, hsa-miR-5089-3p, hsa-miR-1185-1-3p, hsa-miR-4677-5p, hsa-miR-4441, hsa-miR-19b-3p, hsa-miR-183-5p,
hsa-miR-130b-3p, hsa-let-7b-5p, hsa-miR-6722-3p, hsa-miR-8066, hsa-miR-548aw, hsa-miR-16-5p, hsa-miR-5001-5p, hsa-miR-103a-3p, hsa-miR-26a-5p, hsa-miR-5697, hsa-miR-4270, hsa-miR-6079, hsa-miR-671-5p, hsa-miR-19b-2-5p, hsa-miR-149-3p, hsa-miR-598-3p, hsa-miR-6736-3p, hsa-miR-4755-5p, hsa-miR-101-3p, hsa-miR-5093, hsa-let-7a-3p, hsa-miR-7851-3p, hsa-miR-1225-3p, hsa-miR-6510-5p, hsa-miR-6798-3p,
hsa-miR-4698, hsa-miR-210-3p, hsa-miR-607, hsa-miR-33a-3p, hsa-miR-4487, hsa-miR-1301-3p, hsa-miR-193b-3p, hsa-miR-10a-5p, hsa-miR-7977, hsa-miR-8087, hsa-miR-4673, hsa-miR-18a-3p, hsa-miR-4721, hsa-miR-4486, hsa-miR-373-5p, hsa-miR-192-5p, hsa-miR-4491, hsa-miR-1468-3p, hsa-miR-6739-5p, hsa-miR-221-3p, hsa-miR-92a-3p, hsa-miR-6787-5p, hsa-miR-3671, hsa-miR-5787, hsa-miR-548ah-5p,
hsa-miR-3148, hsa-miR-106a-3p, hsa-miR-6734-3p, hsa-miR-4307, hsa-miR-580-3p, hsa-miR-301a-3p, hsa-miR-1255b-2-3p, hsa-miR-1233-3p, hsa-miR-34c-3p, hsa-miR-663a, hsa-miR-486-3p, hsa-miR-570-5p, hsa-miR-320a-3p, hsa-miR-3622b-5p, hsa-miR-99b-3p, hsa-miR-19a-3p, hsa-miR-338-5p, hsa-miR-548ba, hsa-miR-513a-5p, hsa-miR-100-5p, hsa-miR-6739-3p, hsa-miR-3681-3p, hsa-miR-6785-5p, hsa-miR-330-3p, hsa-miR-577,
hsa-miR-4749-3p, hsa-miR-6743-5p, hsa-miR-17-5p, hsa-miR-4493, hsa-miR-4719, hsa-miR-4644, hsa-miR-5587-3p, hsa-miR-548t-5p, hsa-miR-4668-5p, hsa-miR-4650-5p, hsa-miR-215-5p, hsa-miR-665, hsa-miR-376c-5p, hsa-miR-30c-5p, hsa-miR-1207-5p, hsa-miR-5584-5p, hsa-miR-4802-3p, hsa-miR-4640-3p, hsa-miR-7161-5p, hsa-miR-1185-2-3p, hsa-miR-19a-5p, hsa-miR-6804-3p, hsa-miR-5688, hsa-miR-7110-3p, hsa-miR-627-3p,
hsa-miR-3681-5p, hsa-miR-3200-3p, hsa-miR-205-5p, hsa-miR-98-3p, hsa-miR-548ag, hsa-miR-6799-5p, hsa-miR-5047, hsa-miR-500a-3p, hsa-miR-151a-5p, hsa-miR-502-3p, hsa-miR-4768-5p, hsa-miR-27a-3p, hsa-miR-4328, hsa-miR-7156-5p, hsa-miR-6763-3p, hsa-miR-93-3p, hsa-miR-6847-3p, hsa-miR-4492, hsa-miR-3613-3p, hsa-miR-6801-3p, hsa-miR-526b-3p, hsa-miR-548u, hsa-miR-519d-3p, hsa-miR-6733-5p, hsa-miR-193a-3p,
hsa-miR-301b-3p, hsa-miR-2052, hsa-miR-1913, hsa-miR-365a-3p, hsa-miR-335-5p, hsa-miR-29b-3p, hsa-miR-6811-3p, hsa-miR-6841-3p, hsa-miR-324-5p, hsa-miR-6833-3p, hsa-miR-140-3p, hsa-miR-324-3p, hsa-miR-1914-5p, hsa-miR-448, hsa-miR-4498, hsa-miR-625-3p, hsa-miR-3692-3p, hsa-miR-106a-5p, hsa-miR-1908-5p, hsa-miR-214-5p, hsa-miR-6828-5p, hsa-miR-6754-5p, hsa-miR-3650, hsa-miR-6833-5p, hsa-miR-5192,
hsa-miR-155-5p, hsa-miR-132-3p, hsa-miR-342-3p, hsa-miR-1-3p, hsa-miR-3675-3p, hsa-miR-339-5p, hsa-miR-6500-5p, hsa-miR-519c-3p, hsa-miR-4524a-5p, hsa-miR-5591-3p, hsa-miR-6729-3p, hsa-miR-4728-5p, hsa-miR-1226-3p, hsa-miR-105-5p, hsa-miR-1915-5p, hsa-miR-5590-3p, hsa-miR-501-3p, hsa-miR-484, hsa-miR-6813-5p, hsa-miR-4501, hsa-miR-124-3p
